GO term: histone H4 acetyltransferase activity
Species: Xenopus tropicalis
Database: Gene Ontology annotations
Description: Catalysis of the reaction: acetyl-CoA + histone H4 = CoA + acetyl-histone H4.
Identifier: GO:0010485
Synonyms: H4 histone acetylase activity; H4 histone acetyltransferase activity
Parent terms: is a histone acetyltransferase activity
Child terms with annotated genes: histone H4K5 acetyltransferase activity (1); histone H4K8 acetyltransferase activity (1); histone H4K12 acetyltransferase activity (1); histone H4K16 acetyltransferase activity (2)
Aspect: molecular function
Evidence codes: IBA biological aspect of ancestor; IEA electronic annotation; ISS sequence or structural similarity

Genes annotated directly (6):
- naa60 (N(alpha)-acetyltransferase 60, NatF catalytic subunit): enables, ISS
- naa40 (N(alpha)-acetyltransferase 40, NatD catalytic subunit): enables, IEA; IBA
- ing3 (inhibitor of growth family member 3): contributes to, ISS
- hat1 (histone acetyltransferase 1): enables, IBA
- naa50 (N(alpha)-acetyltransferase 50, NatE catalytic subunit): enables, ISS
- kat7 (lysine acetyltransferase 7): enables, IBA

Further genes annotated to more specific terms (3):
- kat5 (K(lysine) acetyltransferase 5)
- kat8 (K(lysine) acetyltransferase 8)
- meaf6 (MYST/Esa1-associated factor 6)
